Organism: Homo sapiens
Source: miEAA, miRPathDB GO Biological process mature

microRNAs (7):
- hsa-miR-4295
- hsa-miR-301b-3p
- hsa-miR-301a-3p
- hsa-miR-130b-3p
- hsa-miR-130a-3p
- hsa-miR-3666
- hsa-miR-454-3p

microRNA set: phagosome maturation
